Organism: Homo sapiens
Source: ChEA3 tissue library, lung
Content: genes co-expressed with the factor in samples of this tissue

Co-expressed genes (300):
SCAF1, PRR12, IQSEC2, CIC, CNOT12, BCL9L, NCOR2, UBALD1, SLC4A2, SORBS3, FBRS, ULK1, CTDNEP1, ZNF865, NHERF2, CASKIN2, ACTN4, RAB11FIP3, ATN1, TMEM184B, MEGF8, GNB2, AGRN, ATXN2L, RUSF1,
DLGAP4, SIX5, ZNF316, GJD3, MAFK, ESRRA, REPIN1, MYO1C, TNFAIP1, PPP1R26, LAMA5, ZNF768, MISP, NPDC1, ERF, LASP1, CDC42BPB, FBXL19, EPB41L1, SLC38A10, SOX12, MGAT4B, RUSC2, MAP3K10, ADCY6,
RIPOR1, MAFG, RAB3IL1, FBRSL1, WNT7B, SLC16A5, EPS8L2, INF2, CDR2L, PAK4, PIEZO1, DAG1, GSK3A, ZNF777, PTMS, CNOT3, NR0B1, SNX33, CLCN7, SAMD4B, PCGF2, SEMA3B, ZNF598, GRAMD1A, ZNF205,
ATXN7L3, NFE2L1, PEX5, TFE3, DAB2IP, FAM234A, KCTD15, ARHGEF18, TOR4A, TLNRD1, CYTH3, ALDH3B1, G6PD, RAB15, TKT, DOK4, HCN2, PRMT2IP, CENPB, KLC2, MAP3K11, GIPC1, HDAC7, SREBF2, PLCD3,
RNF44, ITPRIPL2, SYMPK, MYRF, KIF1C, LTBP3, ARHGAP35, ARL8A, ZNF358, MED25, DAGLA, PRAG1, AKT1S1, SLC2A4RG, CUEDC1, RP5-1187M17.10, GPRIN2, LMTK3, DMPK, ZBTB7B, CAPN15, CIZ1, FSCN2, RAB5C, BAIAP2L2,
PCNX3, MLLT1, PKN1, CEP170B, CD99L2, TMEM94, FA2H, TSSK5P, SLC46A1, ARHGAP23, SRF, SYNPO, RAB35, RETSAT, AXIN1, SCRIB, CDC42EP1, TAOK2, CHMP4B, SRC, ZSWIM9, SLC45A4, GIT1, MNT, PCDHA12,
ARF3, JMJD8, B4GAT1, CLPTM1, HDAC11, RPS16, UBE2Z, MBD6, SUPT6H, RAI1, JUP, NLGN2, ARHGDIA, SLC6A9, HNRNPUL2-BSCL2, NUCB1, EPHX1, NR2F6, CSNK1D, TPCN1, TRAF7, LTBR, DBNDD1, TEX261, HKDC1,
KIFC3, CRTAP, RBM42, SQSTM1, YWHAG, LAMB2, NHSL3, EPN2, ANAPC2, CTIF, CD151, SACK1H, BAG6, WWC1, WIZ, DOK7, TRIM8, SF1, FSTL3, MAP7D1, ANKRD52, MGRN1, TNRC18, ARSL, SH2B1,
RP11-496I2.5, ATP2A2, LRFN3, SUPT5H, FOXD3, SLC25A23, GNA11, VAV2, PPP1R16A, SEC16A, SYVN1, BCAR1, SETD1A, SLC7A5, AP2A1, ZFAND3, PPP2CB, TPRN, TRIM16, P4HB, RAP1GAP, TSKU, SH3GLB2, SLC3A2, HNRNPUL2,
BCAN, HSD17B1P1, ZNF787, CACNG4, TMEM250, PTOV1, USF2, FZD2, NEURL4, KMT2B, INHBB, ZBTB4, FOXK2, PDXK, TSPAN4, PPP1R9B, GPR107, CHD3, NELFB, RXRA, PGRMC2, FAM131C, CRAMP1, AIFM2, LRP5,
ZNF444, SIPA1L3, CDIPT, NECTIN2, PHETA1, PTPA, AGPAT3, JDP2, PRKCSH, DAZAP1, TSC2, DLST, SLC16A13, PANX2, HSF1, WDTC1, THRA, KLF16, TBC1D10B, PLEKHM2, KIAA0930, MINK1, RP5-878I13.2, LRRC4B, UBXN6,
BAHCC1, NIBAN2, VPS37C, HSPG2, TNFRSF10B, PIGQ, RBCK1, TLE5, PELP1, MEIS3P1, MIDN, PHF2, KRT7, PRR15, RP11-603B24.2, CHPF, FOXP4, HEXIM1, IGF1R, KDM5C, SCARB1, MLEC, DPY19L2P5, CAMTA2, LSM14B

Transcription factor: GLIS2 (GLIS family zinc finger 2)
